Compound: ENDIANDRIN A
Species: Homo sapiens
Database: Probes & Drugs

Targets (5):
- CA2 (carbonic anhydrase 2): biochemical pActivity 4.93
- CAN2: biochemical pActivity 6.11
- MTCA1: biochemical pActivity 6.09
- NCE103: biochemical pActivity 6.14
- NR3C1 (nuclear receptor subfamily 3 group C member 1): biochemical pActivity 6.05
